Organism: Danio rerio
Source: Alliance of Genome Resources disease annotations
Evidence codes: IEA electronic annotation

Associated genes (4):
- mespaa (mesoderm posterior aa): implicated via orthology, IEA based on MESP2 (Hsa)
- mespbb (mesoderm posterior bb): implicated via orthology, IEA based on Mesp2 (Mmu)
- mespab (mesoderm posterior ab): implicated via orthology, IEA based on MESP2 (Hsa)
- mespba (mesoderm posterior ba): implicated via orthology, IEA based on Mesp2 (Mmu)

Disease: spondylocostal dysostosis 2
A spondylocostal dysostosis that has material basis in homozygous or compound heterozygous mutation in the MESP2 gene on chromosome 15q26.1.
Identifier: DOID:0112362
Synonyms: MESP2-RELATED CONDITION; SCDO2; spondylocostal dysostosis 2, autosomal recessive; spondylocostal dysostosis type 2
Parent terms: is a Spondylocostal Dysostosis, Autosomal Recessive
